Organism: Rattus norvegicus
Source: Gene Ontology annotations
Aspect: cellular component
Evidence codes: IBA biological aspect of ancestor; IEA electronic annotation; ISO sequence orthology

Genes annotated directly (3):
- Ccnh (cyclin H): part of, IEA; IBA; ISO
- Cdk7 (cyclin-dependent kinase 7): part of, IEA; IBA; ISO
- Mnat1 (MNAT1 component of CDK activating kinase): part of, IEA; ISO

GO term: transcription factor TFIIK complex
A transcription factor complex that forms part of the holo TFIIH complex. In Saccharomyces/human, TFIIK contains Ccl1p/Cyclin H, Tfb3p/MAT1 and Kin28p/CDK7.
Identifier: GO:0070985
Synonyms: TFIIK complex
Parent terms: is a RNA polymerase II transcription regulator complex; part of transcription factor TFIIH holo complex
